ephrin receptor activity
Bos taurus, Gene Ontology annotations

Combining with an ephrin receptor ligand to initiate a change in cell activity.

Identifier: GO:0005003
Synonyms: Eph receptor activity
Parent terms: is a transmembrane receptor protein tyrosine kinase activity
Child terms with annotated genes: GPI-linked ephrin receptor activity (4); transmembrane-ephrin receptor activity (8)
Aspect: molecular function
Evidence codes: IEA electronic annotation; ISS sequence or structural similarity

Genes annotated directly (2):
- EPHA4 (EPH receptor A4): enables, IEA; ISS
- EPHA1 (EPH receptor A1): enables, IEA; ISS

Genes annotated directly: enables, IEA (12):
EPHA10 EPHA2 EPHA3 EPHA5 EPHA6 EPHA7 EPHA8 EPHB1 EPHB2 EPHB3 EPHB4 EPHB6
